Organism: Homo sapiens
Source: miEAA, NPInter mature

microRNAs (23):
- hsa-miR-129-5p
- hsa-miR-18a-3p
- hsa-miR-363-5p
- hsa-miR-92b-3p
- hsa-miR-212-5p
- hsa-miR-103a-2-5p
- hsa-miR-15b-5p
- hsa-miR-367-3p
- hsa-miR-16-1-3p
- hsa-miR-497-3p
- hsa-miR-25-3p
- hsa-miR-92a-1-5p
- hsa-miR-424-5p
- hsa-miR-18b-5p
- hsa-miR-5688
- hsa-miR-503-3p
- hsa-miR-132-3p
- hsa-miR-186-3p
- hsa-miR-93-3p
- hsa-miR-144-3p
- hsa-miR-4735-5p
- hsa-miR-195-3p
- hsa-miR-495-3p

microRNA set: C1orf21
